# beta-lactamase activity

Organism: Danio rerio
Source: Gene Ontology annotations
Aspect: molecular function
Evidence codes: IEA electronic annotation; ISS sequence or structural similarity

Catalysis of the reaction: a beta-lactam + H2O = a substituted beta-amino acid.

Genes annotated directly (3):
- dclre1a (DNA cross-link repair 1A (PSO2 homolog, S. cerevisiae)): enables, IEA
- dpep1 (dipeptidase 1): enables, IEA
- dclre1b (DNA cross-link repair 1B): enables, IEA; ISS

Identifier: GO:0008800
Parent terms: is a hydrolase activity, acting on carbon-nitrogen (but not peptide) bonds, in cyclic amides
